Organism: Homo sapiens
Source: Probes & Drugs

Targets (9):
- PGR (progesterone receptor): modulator; biochemical pActivity 9.31
- ADORA3 (adenosine A3 receptor): biochemical pActivity 5.78
- AR (androgen receptor): biochemical pActivity 7.47
- ABCB11 (ATP binding cassette subfamily B member 11): biochemical pActivity 5.62
- SLCO1B1 (solute carrier organic anion transporter family member 1B1): cellular pActivity 5.66
- NR3C1 (nuclear receptor subfamily 3 group C member 1): agonist; biochemical pActivity 9.15; drug target
- AMPC: biochemical pActivity 5.0
- PTGS1 (prostaglandin-endoperoxide synthase 1): biochemical pActivity 4.87
- SLCO1B3 (solute carrier organic anion transporter family member 1B3): cellular pActivity 6.0

Compound: MOMETASONE FUROATE
